Organism: Homo sapiens
Source: Human Protein Atlas

Genes (81):
- ABCC3 (ATP binding cassette subfamily C member 3): (group enriched, 4.7 nCPM)
- ADAMTS3 (ADAM metallopeptidase with thrombospondin type 1 motif 3): (cell type enhanced, 200.9 nCPM)
- ANKRD24 (ankyrin repeat domain 24): (cell type enhanced, 79.2 nCPM)
- ARGFX (arginine-fifty homeobox): (cell type enhanced, 2.7 nCPM)
- ART3 (ADP-ribosyltransferase 3 (inactive)): (cell type enhanced, 52.6 nCPM)
- ASB2 (ankyrin repeat and SOCS box containing 2): (group enriched, 11.4 nCPM)
- C2CD4C (C2 calcium dependent domain containing 4C): (cell type enhanced, 19.8 nCPM)
- C8orf90 (chromosome 8 open reading frame 90): (cell type enhanced, 7.4 nCPM)
- CBLN2 (cerebellin 2 precursor): (cell type enhanced, 623.5 nCPM)
- CDC6 (cell division cycle 6): (cell type enhanced, 5.4 nCPM)
- CNGB1 (cyclic nucleotide gated channel subunit beta 1): (cell type enhanced, 129.5 nCPM)
- COL26A1 (collagen type XXVI alpha 1 chain): (cell type enhanced, 206.7 nCPM)
- CUX2 (cut like homeobox 2): (cell type enhanced, 516.3 nCPM)
- CXorf49C (chromosome X open reading frame 49C): (cell type enhanced, 5.8 nCPM)
- DNAJC5G (DnaJ heat shock protein family (Hsp40) member C5 gamma): (group enriched, 24.6 nCPM)
- DSG3 (desmoglein 3): (group enriched, 1.7 nCPM)
- EGR3 (early growth response 3): (cell type enhanced, 19.6 nCPM)
- EMX1 (empty spiracles homeobox 1): (cell type enhanced, 22.6 nCPM)
- ENC1 (ectodermal-neural cortex 1): (cell type enhanced, 516.9 nCPM)
- ENSG00000286015: (cell type enhanced, 39.6 nCPM)
- FREM3 (FRAS1 related extracellular matrix 3): (cell type enhanced, 37.3 nCPM)
- FSHB (follicle stimulating hormone subunit beta): (cell type enhanced, 1.0 nCPM)
- GALNTL5 (polypeptide N-acetylgalactosaminyltransferase like 5): (cell type enhanced, 3.9 nCPM)
- GLP2R (glucagon like peptide 2 receptor): (cell type enhanced, 33.8 nCPM)
- GLRA3 (glycine receptor alpha 3): (cell type enhanced, 145.1 nCPM)
- GSG1L2 (GSG1 like 2): (cell type enhanced, 1.0 nCPM)
- GYPB (glycophorin B (MNS blood group)): (cell type enhanced, 10.3 nCPM)
- HABP2 (hyaluronan binding protein 2): (cell type enhanced, 2.1 nCPM)
- HSPB3 (heat shock protein family B (small) member 3): (cell type enhanced, 8.0 nCPM)
- HTR3B (5-hydroxytryptamine receptor 3B): (cell type enhanced, 20.8 nCPM)
- ITPKA (inositol-trisphosphate 3-kinase A): (cell type enhanced, 53.0 nCPM)
- KCNG3 (potassium voltage-gated channel modifier subfamily G member 3): (cell type enhanced, 55.3 nCPM)
- KCNH1 (potassium voltage-gated channel subfamily H member 1): (cell type enhanced, 317.5 nCPM)
- KCNH4 (potassium voltage-gated channel subfamily H member 4): (group enriched, 31.8 nCPM)
- KCNS1 (potassium voltage-gated channel modifier subfamily S member 1): (cell type enhanced, 6.1 nCPM)
- KCNV1 (potassium voltage-gated channel modifier subfamily V member 1): (cell type enhanced, 35.0 nCPM)
- LCN15 (lipocalin 15): (cell type enhanced, 4.4 nCPM)
- LHX2 (LIM homeobox 2): (group enriched, 42.0 nCPM)
- LRRC2 (leucine rich repeat containing 2): (cell type enhanced, 52.3 nCPM)
- LRRC53 (leucine rich repeat containing 53): (group enriched, 16.5 nCPM)
- LTK (leukocyte receptor tyrosine kinase): (cell type enhanced, 6.7 nCPM)
- LYPD8 (LY6/PLAUR domain containing 8): (cell type enhanced, 1.3 nCPM)
- MATN4 (matrilin 4): (cell type enhanced, 5.3 nCPM)
- MCHR2 (melanin concentrating hormone receptor 2): (cell type enhanced, 116.6 nCPM)
- METTL21C (methyltransferase 21C, AARS1 lysine): (cell type enhanced, 1.4 nCPM)
- MGAT5B (alpha-1,6-mannosylglycoprotein 6-beta-N-acetylglucosaminyltransferase B): (cell type enhanced, 117.4 nCPM)
- MLIP (muscular LMNA interacting protein): (cell type enhanced, 657.4 nCPM)
- MPL (MPL proto-oncogene, thrombopoietin receptor): (cell type enhanced, 4.1 nCPM)
- MS4A8 (membrane spanning 4-domains A8): (cell type enhanced, 9.3 nCPM)
- MUC19 (mucin 19, oligomeric (gene/pseudogene)): (cell type enhanced, 12.4 nCPM)
- NCBP2L (nuclear cap binding protein subunit 2 like): (cell type enhanced, 3.3 nCPM)
- NECTIN3 (nectin cell adhesion molecule 3): (cell type enhanced, 345.8 nCPM)
- NEK2 (NIMA related kinase 2): (cell type enhanced, 1.9 nCPM)
- NOS2 (nitric oxide synthase 2): (cell type enhanced, 4.5 nCPM)
- NPBWR1 (neuropeptides B and W receptor 1): (cell type enhanced, 4.2 nCPM)
- NWD2 (NACHT and WD repeat domain containing 2): (cell type enhanced, 261.8 nCPM)
- OR14I1 (olfactory receptor family 14 subfamily I member 1): (cell type enhanced, 7.8 nCPM)
- OR2G6 (olfactory receptor family 2 subfamily G member 6): (cell type enhanced, 2.3 nCPM)
- OR2T10 (olfactory receptor family 2 subfamily T member 10): (cell type enhanced, 2.6 nCPM)
- OR2T11 (olfactory receptor family 2 subfamily T member 11): (cell type enhanced, 3.0 nCPM)
- OR9Q1 (olfactory receptor family 9 subfamily Q member 1): (cell type enhanced, 9.1 nCPM)
- OTOGL (otogelin like): (cell type enhanced, 129.4 nCPM)
- PADI4 (peptidyl arginine deiminase 4): (cell type enhanced, 3.0 nCPM)
- PIK3C2G (phosphatidylinositol-4-phosphate 3-kinase catalytic subunit type 2 gamma): (cell type enhanced, 29.8 nCPM)
- PNMA5 (PNMA family member 5): (cell type enhanced, 24.3 nCPM)
- PRTN3 (proteinase 3): (cell type enhanced, 2.7 nCPM)
- PTGER3 (prostaglandin E receptor 3): (cell type enhanced, 56.8 nCPM)
- RORB (RAR related orphan receptor B): (group enriched, 226.0 nCPM)
- ROS1 (ROS proto-oncogene 1, receptor tyrosine kinase): (group enriched, 2.3 nCPM)
- RRM2 (ribonucleotide reductase regulatory subunit M2): (cell type enhanced, 6.4 nCPM)
- SATB2 (SATB homeobox 2): (group enriched, 516.6 nCPM)
- SLC22A10 (solute carrier family 22 member 10 (gene/pseudogene)): (cell type enhanced, 351.6 nCPM)
- SLC22A24 (solute carrier family 22 member 24): (cell type enhanced, 51.0 nCPM)
- SLC22A25 (solute carrier family 22 member 25): (cell type enhanced, 20.6 nCPM)
- SLC22A6 (solute carrier family 22 member 6): (cell type enhanced, 16.4 nCPM)
- SLC22A9 (solute carrier family 22 member 9): (cell type enhanced, 27.9 nCPM)
- SLC30A3 (solute carrier family 30 member 3): (cell type enhanced, 61.7 nCPM)
- STYK1 (STY kinase 1): (cell type enhanced, 58.9 nCPM)
- TESPA1 (thymocyte expressed, positive selection associated 1): (cell type enhanced, 190.2 nCPM)
- THPO (thrombopoietin): (cell type enhanced, 5.6 nCPM)
- TRIM54 (tripartite motif containing 54): (cell type enhanced, 33.7 nCPM)

Gene class: Elevated expression in upper-layer intratelencephalic (brain cell type)
